Organism: Aspergillus nidulans FGSC A4
Source: Gene Ontology annotations
Aspect: biological process
Evidence codes: IBA biological aspect of ancestor; IEA electronic annotation; ISO sequence orthology

Genes annotated directly (2):
- ANIA_05959 (prephenate dehydrogenase (NADP(+))): involved in, IBA; IEA
- ANIA_06866 (chorismate mutase ARO7): involved in, IEA; ISO PMID:10428795

GO term: L-tyrosine biosynthetic process
The chemical reactions and pathways resulting in the formation of tyrosine, an aromatic amino acid, 2-amino-3-(4-hydroxyphenyl)propanoic acid.
Identifier: GO:0006571
Synonyms: tyrosine anabolism; tyrosine biosynthesis; tyrosine formation; tyrosine synthesis
Parent terms: is a aromatic amino acid biosynthetic process; is a erythrose 4-phosphate/phosphoenolpyruvate family amino acid biosynthetic process
